GO term: single fertilization
Species: Bos taurus
Database: Gene Ontology annotations
Description: The union of male and female gametes to form a zygote.
Identifier: GO:0007338
Parent terms: is a fertilization
Child terms with annotated genes: acrosome reaction (13); penetration of zona pellucida (2); fusion of sperm to egg plasma membrane involved in single fertilization (19); egg activation (7); sperm-egg recognition (27); female pronucleus assembly (2); male pronucleus assembly (1); pronuclear migration (1)
Aspect: biological process
Evidence codes: IBA biological aspect of ancestor; IEA electronic annotation; IMP mutant phenotype; ISS sequence or structural similarity

Genes annotated directly (5):
- ITPR1 (inositol 1,4,5-trisphosphate receptor type 1): involved in, ISS
- TMEM95 (transmembrane protein 95): involved in, IMP PMID:24391514; IMP PMID:28859280
- CD9 (CD9 molecule): involved in, IEA; ISS
- TEX46 (testis expressed 46): involved in, IBA; IEA
- FETUB (fetuin B): involved in, ISS; IEA

Genes annotated directly: involved in, IBA (6):
- TRPC6 (transient receptor potential cation channel subfamily C member 6)
- TRPC3 (transient receptor potential cation channel subfamily C member 3)
- TRPC2 (transient receptor potential channel 2)
- TRPC7 (transient receptor potential cation channel subfamily C member 7)
- CECR2 (CECR2 histone acetyl-lysine reader)
- PRND (prion like protein doppel)

Genes annotated directly: involved in, IEA (11):
A0AAA9S9T4, A0AAF6YVA9, LOC509761, LOC518224, NPM2, P82292, SLC22A16, SPA17, SPADH1, SPADH2, SPAM1

Further genes annotated to more specific terms (52):
A0AAA9ST46, ACR, ADAM18, ADAM2, ADAM3A, AGT, ASTL, DCST1, EQTN, FER1L5, FIMP1, FREY1, GARIN1B, GLIPR1L1, HYAL3, IFTAP, IZUMO1, LOC100847151, LOC101910148, LOC112442047, LOC112442048, LOC112445787, LYZL4, LYZL6, NLRP5,
PLAT, PLCZ1, PRSS37, PRSS55, RAB3A, RIMS1, SOFU1, SPACA3, SPACA4, SPACA5, SPACA6, SPATA46, SPESP1, SPPL2C, SYT8, TMEM81, TNP2, TRIM36, UBAP2L, VDAC2, WASF1, WBP2NL, WEE2, ZP2, ZP3,
ZP4, ZPBP2
